Organism: Homo sapiens
Source: Gene Ontology annotations
Aspect: molecular function
Evidence codes: IBA biological aspect of ancestor; IDA direct assay; IMP mutant phenotype

Genes annotated directly (1):
- ATG3 (autophagy related 3): enables, IDA PMID:12207896; IDA PMID:24186333; IMP PMID:24191030; IMP (part of autophagosome assembly) PMID:33446636; 2 more

GO term: Atg8-family conjugating enzyme activity
Isoenergetic transfer of an Atg8 family modifier from one protein to a phosphatidylethanolamine or phosphatidylserine on a membrane, via the reaction X-Atg8 + Y = Y-Atg8 + X.
Identifier: GO:0141046
Synonyms: APG8 conjugating enzyme activity; Atg8-like conjugating activity
Parent terms: is a ubiquitin-like protein conjugating enzyme activity
